Organism: Homo sapiens
Source: Gene Ontology annotations
Aspect: biological process
Further genes annotated only to more specific terms: 590
Evidence codes: IDA direct assay; IEA electronic annotation

Genes annotated directly (5):
- ACAP2 (ArfGAP with coiled-coil, ankyrin repeat and PH domains 2): acts upstream of or within, IDA PMID:11062263
- PARVA (parvin alpha): involved in, IEA
- PARVB (parvin beta): involved in, IEA
- SELE (selectin E): involved in, IDA PMID:8609175
- WIPF1 (WAS/WASL interacting protein family member 1): involved in, IEA

GO term: actin filament-based process
Any cellular process that depends upon or alters the actin cytoskeleton, that part of the cytoskeleton comprising actin filaments and their associated proteins.
Identifier: GO:0030029
Parent terms: is a cellular process
Child terms with annotated genes: actin cytoskeleton organization (526); actin filament-based movement (98); actin filament severing (15)
